Organism: Mus musculus
Source: Gene Ontology annotations
Aspect: biological process
Evidence codes: IBA biological aspect of ancestor; IDA direct assay; IEA electronic annotation; IMP mutant phenotype; ISO sequence orthology

Genes annotated directly (5):
- Smpd5: involved in, IBA
- Smpd3: acts upstream of or within, IDA PMID:10823942 | involved in, IDA PMID:21550973; IBA
- Enpp7 (ectonucleotide pyrophosphatase/phosphodiesterase 7): involved in, IEA; ISO
- Abca2 (ATP-binding cassette, sub-family A member 2): involved in, IMP PMID:17488728
- Smpd2: involved in, IBA

Further genes annotated to more specific terms (24):
Smpdl3b Sptlc2 Gm6993 Cert1 Sptssa Pemt Degs1l Asah1 Samd8 Sgms1 Degs1 Sgms2 Cers5 Abca8a Kdsr Smpd1 Cers1 Psap Osbp Vapa Abca8b Smpd4 Sptlc1 Cers4

GO term: sphingomyelin metabolic process
The chemical reactions and pathways involving sphingomyelin, N-acyl-4-sphingenyl-1-O-phosphorylcholine, any of a class of phospholipids in which the amino group of sphingosine is in amide linkage with one of several fatty acids, while the terminal hydroxyl group of sphingosine is esterified to phosphorylcholine.
Identifier: GO:0006684
Synonyms: sphingomyelin metabolism
Parent terms: is a phospholipid metabolic process; is a sphingolipid metabolic process
Child terms with annotated genes: sphingomyelin catabolic process (9); sphingomyelin biosynthetic process (19)
